Organism: Homo sapiens
Source: DisGeNET, all sources
Class: Disease or Syndrome

Score 0.3 or more (12):
SCN1B, CACNA2D1, CACNB2, KCND3, KCNJ8, PKP2, SCN2B, SCN5A, SCN10A, HCN4, GPD1L, SCN3B

Score 0.1 to 0.3 (1):
LMNA

Disease: CARDIAC CONDUCTION DEFECT, NONSPECIFIC (disorder)
UMLS: C2748542
